ZNF766 (zinc finger protein 766)
Homo sapiens, ChEA3 tissue library, circulatory

Content: genes co-expressed with the factor in samples of this tissue

Co-expressed genes (300):
ZKSCAN3 LILRA2 RHD ZNF665 NEK5 ZNF674 CACNA1A ZNF430 SCIN ZNF556 CDH7 ZNG1E TMEM266 ZNF835 RP11-586D19.1 RO60 ZC3H12D ACSL6 ZNF570 ZNF713 ZNF813 ZNF568 ZNF624 ZNF396 ZNF101
TMEM213 INAVA PAPOLG TCF23 ZNF345 TTC33 TRAPPC2 MTPAP ZNF829 RP11-111M22.2 BROX FBXO48 GPATCH2 KIF6 FAM153CP SAG CYP4F8 NANOG WDR17 YIPF6 HERC2P8 ZNF490 HERC2P5 MOGAT3 FAM227A
PGBD4 SRARP ZNF382 MCF2L2 C16orf54 DCUN1D1 GCNT3 LINS1 RASSF6 ETFBKMT DNAAF1 MEIOC NUGGC CTC-281F24.3 SVOP FRRS1L BCL2L15 ZNF383 SEC14L5 ZNF850 PRXL2C EML6 NEUROD1 GNG4 RASGEF1B
KLHL28 MIER1 CFAP97D1 ZFP82 GPM6A TRMT10B ZNF385C FBXW7 AS3MT ZNF566 CYP20A1 C9orf85 NPFFR1 GIPR ZNF121 ZNF527 ZNF765 SMIM31 DUSP19 TCEANC RP11-570L14.1 MACC1 KCNA7 ZNF557 HYPK
CASP8 RNF157 LRRC74B SPIB WIPF3 ZNF652 RBM22P2 ATP1A4 ZNF836 CTRC RHBG SLC36A2 AC156455.2 UPB1 CYP1A2 WDR31 AP4S1 ZCCHC8 HYKK PIAS2 B3GAT2 MTHFD2L HYCC2 GPALPP1 RP11-229P13.2
RP11-515E23.1 VWA5B1 RP11-153I24.5 C5AR2 CDC20B ABHD1 PLEKHD1 ADGRD2 HCAR1 AL354828.1 SLC24A4 TRIM13 SYCP3 ZNF70 SLC30A4 PTAFR SLITRK5 AC010287.1 RAB2B FCAR RC3H1 ZNF493 CA14 ZNF7 CA5A
AC016712.1 DUSP28 RP11-58E21.1 CD226 EXPH5 LAX1 CMB9-22P13.1 PLEKHA3 EIF4E MYO15A TMC4 FRMPD1 ZNF273 SH2D3A DZANK1 ANKRD45 CCR4 SLC14A2 YWHAQP5 CHRNA7 SPIRE2 TFAP4 NT5DC3 PCDHA9 RP5-994D16.11
RP11-217O12.1 PLA2G4D SEC14L6 ZNF234 ACVR2B AP003068.18 SSTR2 ZNF567 ZNF844 PTCHD1 RASGRP4 CA6 CYP3A5 KIR3DX1 RFFL FAM221A C2 RIMS2 PAX5 CD3G GDAP2 TMEM191C STRN3 SLC9A4 AC012454.4
KCNJ15 ZNF660 GRAMD4P3 RSKR THAP5 DNAL1 RIC3 ARIH1 CDC37L1 GPLD1 BACH2 CADM1 QTMAN RSRC1 ZNF268 ZNF969P INPP5B GREB1 DENND2C HMGB1P39 KLHL33 NLRP12 GSDMA NCMAP PDE6B
SDK2 WDR97 VENTX OPRD1 PRDM7 ZBTB10 HDIP1 ZNF253 PTGES3L ZNF891 RP5-1000K24.2 RRN3P3 XPNPEP3 FAM186A TMEM170A SPN PACRGL ETNK1 METTL21A MARVELD3 CFAP68 AC110926.4 CFAP107 FAM161B NUDT6
CATSPERG CNNM2 TNRC6B TSLIG2 ADGRF1 C17orf75 PTBP2 MAP3K13 FLVCR1 FOXL2NB DDX25 CTD-2521M24.4 ANKS4B RP4-701O16.5 SDCCAG8 DBP RP11-382D8.5 CFAP74 IZUMO1 KCNJ3 MTND2P12 TTC39B TSPAN10 SLC15A1 FCRL2
NAPG FNIP1 BBIP1 ZNF611 CNOT2 SUMO4 XRRA1 RP11-44D5.1 SRGAP3 SFI1 CSF2RA RP11-1016B18.1 RRN3P1 FZD3 TMEM105 GPM6B RFTN2 TMEM41B ABHD18 DISP2 MRPS17P1 ZNF793 ZNF432 TOGARAM2 ZNF320
